acute inflammatory response to antigenic stimulus
Sus scrofa, Gene Ontology annotations

An acute inflammatory response to an antigenic stimulus. An acute inflammatory response occurs within a matter of minutes or hours, and either resolves within a few days or becomes a chronic inflammatory response.

Identifier: GO:0002438
Parent terms: is a inflammatory response to antigenic stimulus; is a acute inflammatory response
Child terms with annotated genes: hypersensitivity (4)
Aspect: biological process
Evidence codes: IBA biological aspect of ancestor; IEA electronic annotation

Genes annotated directly (3):
- CD6 (CD6 molecule): involved in, IEA
- ELANE (elastase, neutrophil expressed): involved in, IBA
- NPFF (neuropeptide FF-amide peptide precursor): involved in, IBA

Further genes annotated to more specific terms (4):
FCER1A LOC110260307 FCGR3A FCGR1A
